OR6T1 (Homo sapiens): relations recorded in curated interaction databases

OR6T1 interacts with ABHD3 (BioGRID) [PMID 33961781]; ANKLE2 (BioGRID) [PMID 33961781]; ATL3 (BioGRID) [PMID 33961781]; CDK5RAP3 (BioGRID) [PMID 33961781]; DCAKD (BioGRID) [PMID 33961781]; DNAJB4 (BioGRID) [PMID 33961781]; EIF2AK3 (BioGRID) [PMID 33961781]; ELAVL1 (BioGRID) [PMID 19322201]; ESYT1 (BioGRID) [PMID 33961781]; FNDC3A (BioGRID) [PMID 33961781]; FNDC3B (BioGRID) [PMID 33961781]; GUCY1B1 (BioGRID) [PMID 33961781]; KCNT2 (BioGRID) [PMID 33961781]; MBTPS2 (BioGRID) [PMID 33961781]; NPLOC4 (BioGRID) [PMID 33961781]; OSBPL8 (BioGRID) [PMID 33961781]; PCYOX1L (BioGRID) [PMID 33961781]; PKD2 (BioGRID) [PMID 33961781]; PKMYT1 (BioGRID) [PMID 33961781]; PSMC6 (BioGRID) [PMID 33961781]; PSMD11 (BioGRID) [PMID 33961781]; REEP4 (BioGRID) [PMID 33961781]; SAR1B (BioGRID) [PMID 33961781]; SLC12A4 (BioGRID) [PMID 33961781]; SLC4A2 (BioGRID) [PMID 33961781].
OR6T1 interacts with SLC6A6 (BioGRID) [PMID 33961781]; SQLE (BioGRID) [PMID 33961781]; TMEM259 (BioGRID) [PMID 33961781]; TMEM68 (BioGRID) [PMID 33961781]; TMUB2 (BioGRID) [PMID 33961781]; TRIP12 (BioGRID) [PMID 33961781]; TSPAN10 (BioGRID) [PMID 33961781]; UBE3A (BioGRID) [PMID 33961781]; UBQLN1 (BioGRID) [PMID 33961781]; UBQLN2 (BioGRID) [PMID 33961781]; UBQLN4 (BioGRID) [PMID 33961781]; UFL1 (BioGRID) [PMID 33961781]; VEZT (BioGRID) [PMID 33961781]; ZFAND2B (BioGRID) [PMID 33961781].